Transcription factor: su(Hw) (suppressor of Hairy wing)
Species: Drosophila melanogaster
Database: TransmiR v3, ChIP-seq

Level 1: binding at a predicted promoter (180):
dme-bantam, dme-let-7, dme-mir-1, dme-mir-10, dme-mir-100, dme-mir-1001, dme-mir-1003, dme-mir-1004, dme-mir-1005, dme-mir-1006, dme-mir-1007, dme-mir-1009, dme-mir-1010, dme-mir-1012, dme-mir-1013, dme-mir-1015, dme-mir-1016, dme-mir-1017, dme-mir-10404, dme-mir-11, dme-mir-11182, dme-mir-12, dme-mir-124, dme-mir-125, dme-mir-137,
dme-mir-13b-2, dme-mir-14, dme-mir-184, dme-mir-193, dme-mir-210, dme-mir-2281, dme-mir-2282, dme-mir-2283, dme-mir-2489, dme-mir-2492, dme-mir-2493, dme-mir-2494, dme-mir-2495, dme-mir-2498, dme-mir-2500, dme-mir-2501, dme-mir-252, dme-mir-2535b, dme-mir-263b, dme-mir-275, dme-mir-276a, dme-mir-277, dme-mir-278, dme-mir-279, dme-mir-280,
dme-mir-281-1, dme-mir-281-2, dme-mir-282, dme-mir-283, dme-mir-284, dme-mir-287, dme-mir-289, dme-mir-2a-1, dme-mir-2a-2, dme-mir-2b-1, dme-mir-2b-2, dme-mir-303, dme-mir-304, dme-mir-305, dme-mir-306, dme-mir-307a, dme-mir-308, dme-mir-310, dme-mir-311, dme-mir-312, dme-mir-313, dme-mir-315, dme-mir-317, dme-mir-318, dme-mir-31a,
dme-mir-33, dme-mir-34, dme-mir-3641, dme-mir-3642, dme-mir-3643, dme-mir-3644, dme-mir-3645, dme-mir-375, dme-mir-4909, dme-mir-4910, dme-mir-4912, dme-mir-4913, dme-mir-4914, dme-mir-4917, dme-mir-4919, dme-mir-4939, dme-mir-4940, dme-mir-4941, dme-mir-4943, dme-mir-4944, dme-mir-4945, dme-mir-4946, dme-mir-4947, dme-mir-4948, dme-mir-4949,
dme-mir-4950, dme-mir-4951, dme-mir-4952, dme-mir-4953, dme-mir-4954, dme-mir-4955, dme-mir-4956, dme-mir-4957, dme-mir-4958, dme-mir-4959, dme-mir-4960, dme-mir-4962, dme-mir-4964, dme-mir-4965, dme-mir-4967, dme-mir-4968, dme-mir-4969, dme-mir-4971, dme-mir-4972, dme-mir-4974, dme-mir-4975, dme-mir-4977, dme-mir-4978, dme-mir-4980, dme-mir-4981,
dme-mir-4982, dme-mir-4983, dme-mir-4984, dme-mir-4985, dme-mir-4987, dme-mir-7, dme-mir-79, dme-mir-8, dme-mir-87, dme-mir-927, dme-mir-929, dme-mir-92a, dme-mir-92b, dme-mir-932, dme-mir-9370, dme-mir-9371, dme-mir-9372, dme-mir-9373, dme-mir-9374, dme-mir-9375, dme-mir-9376, dme-mir-9377, dme-mir-9378, dme-mir-9379, dme-mir-9381,
dme-mir-9382, dme-mir-9383, dme-mir-9384, dme-mir-9388, dme-mir-954, dme-mir-956, dme-mir-965, dme-mir-966, dme-mir-967, dme-mir-969, dme-mir-970, dme-mir-971, dme-mir-978, dme-mir-979, dme-mir-980, dme-mir-982, dme-mir-986, dme-mir-988, dme-mir-991, dme-mir-992, dme-mir-994, dme-mir-995, dme-mir-996, dme-mir-997, dme-mir-998,
dme-mir-999, dme-mir-9b, dme-mir-9c, dme-mir-iab-4, dme-mir-iab-8
